Gene set: schizont
Species: Homo sapiens
Database: Harmonizome dataset TISSUES Text-mining Tissue Protein Expression Evidence Scores
Description: A multinucleate sporozoan (as a malaria parasite) that reproduces by schizogony. (BRENDA Tissue and Enzyme Source Ontology, BTO_0001002)
Set type: tissue
Association: protein-tissue associations from automated text-mining of biomedical literature
Measurement: association by text-mining

Genes (154):
PARVA, KRT83, EPB41, LPO, CD36, ORC1, TPR, SURF4, GNG8, ORC5, DHFR, DNAJC7, COQ6, RBSN, ANK1, GYPE, DHODH, PHF12, CD4, SCARB2, DHPS, SCARB1, CSNK2A1, RAB7A, RPS3A,
TNF, CAPN7, SRI, SHMT1, OXSM, TARS2, MCCC1, PLK2, IL2, RPAP3, NANP, GPI, CD2, RUVBL1, ATP5F1E, HSPA4, TNFRSF13C, KIFBP, CDC45, MMAB, CTRL, CRPPA, CSN1S1, HLA-B, GET1,
MCM6, RUVBL2, MAPRE1, SNX9, TLR9, MSH2, MYD88, CALM3, CALM2, CALM1, ISYNA1, POLD1, ICAM1, STAT2, DLC1, RPL5, ZNF224, LIPA, G6PD, USP5, HAGH, CAPN10, HSP90AA1, CHKA, KIF1B,
SLC4A1, PIR, BAG1, WASF3, LTA, CD1E, EMP2, FTL, CDT1, PLK1, FTH1, PLA2G1B, MIF, SRRM2, TNFSF15, GYPC, CHRFAM7A, DR1, PODXL, EIF2AK4, TCEA1, GSTM3, SIX5, GSR, UMPS,
SCG5, SLITRK1, TARS1, RAB1A, HM13, CAT, H4C3, H4C6, H4C5, H4C4, H4C8, H4C9, H4C15, H4C2, H4C11, H4C1, H4C12, H4C14, SERPINH1, H4C13, H4C16, PKLR, P4HTM, CDC6, H2AC20,
DNM1L, H2AC18, H2AC19, DUT, FAH, NPTN, TLR2, TAF8, ZMPSTE24, HDAC11, TRIM37, PGD, SNRNP70, HDAC9, PKM, SHMT2, TSPO, POLDIP3, DGAT1, GK, ANXA4, HBE1, IL1B, CTSL, ENTPD2,
SPARC, PFKFB3, ALAS1, PCSK7
